GO term: histone mRNA metabolic process
Species: Canis lupus familiaris
Database: Gene Ontology annotations
Description: The chemical reactions and pathways involving an mRNA encoding a histone.
Identifier: GO:0008334
Synonyms: histone mRNA metabolism
Parent terms: is a mRNA metabolic process
Child terms with annotated genes: mRNA 3'-end processing by stem-loop binding and cleavage (8); histone mRNA catabolic process (8)
Aspect: biological process
Evidence codes: IEA electronic annotation

Genes annotated directly (2):
- MBLAC1 (metallo-beta-lactamase domain containing 1): involved in, IEA
- NCBP1 (nuclear cap binding protein subunit 1): involved in, IEA

Further genes annotated to more specific terms (16):
EXOSC10, LSM10, MTPAP, SLBP2, LSM11, TENT2, SSB, EXOSC4, ZNF473, UPF1, SLBP, CPSF2, FIP1L1, LSM1, CPSF3, ATM
